Organism: Homo sapiens
Source: Harmonizome dataset GO Biological Process Annotations 2015
Set type: biological process

Genes (14):
- PLCB1 (phospholipase C beta 1)
- ICAM1 (intercellular adhesion molecule 1)
- PLVAP (plasmalemma vesicle associated protein)
- CCL28 (C-C motif chemokine ligand 28)
- FADD (Fas associated via death domain)
- OLFM4 (olfactomedin 4)
- CCL2 (C-C motif chemokine ligand 2)
- CCR2 (C-C motif chemokine receptor 2)
- ADAM8 (ADAM metallopeptidase domain 8)
- PTGER4 (prostaglandin E receptor 4)
- CCL21 (C-C motif chemokine ligand 21)
- RIPK3 (receptor interacting serine/threonine kinase 3)
- CCL25 (C-C motif chemokine ligand 25)
- CXCL12 (C-X-C motif chemokine ligand 12)

Gene list: regulation of cellular extravasation
Any process that modulates the frequency, rate, or extent of cellular extravasation. (Gene Ontology, GO_0002691)
Link: http://amigo.geneontology.org/amigo/term/GO:0002691
